# ZKSCAN3

Organism: Homo sapiens
Source: miEAA, miRTarBase mature

microRNAs (36):
hsa-miR-1273h-5p hsa-miR-149-3p hsa-miR-24-3p hsa-miR-26b-5p hsa-miR-30b-3p hsa-miR-30c-1-3p hsa-miR-30c-2-3p hsa-miR-3122 hsa-miR-3178 hsa-miR-338-3p hsa-miR-3689a-3p hsa-miR-3689b-3p hsa-miR-3689c hsa-miR-3913-5p hsa-miR-4284 hsa-miR-4310 hsa-miR-450a-1-3p hsa-miR-4728-5p hsa-miR-635 hsa-miR-6499-5p hsa-miR-6513-5p hsa-miR-6724-5p hsa-miR-6773-5p hsa-miR-6774-5p hsa-miR-6779-5p
hsa-miR-6780a-5p hsa-miR-6781-5p hsa-miR-6785-5p hsa-miR-6788-5p hsa-miR-6799-5p hsa-miR-6877-5p hsa-miR-6883-5p hsa-miR-7106-5p hsa-miR-7157-5p hsa-miR-7977 hsa-miR-887-5p
